Adrenogenital syndrome
Homo sapiens, Human Phenotype Ontology gene annotations

Adrenogenital syndrome is also known as congenital adrenal hyperplasia, which results from disorders of steroid hormone production in the adrenal glands leading to a deficiency of cortisol. The pituitary gland reacts by increased secretion of corticotropin, which in turn causes the adrenal glands to overproduce certain intermediary hormones which have testosterone-like effects.

Identifier: HP:0000840
Parent terms: is a Puberty and gonadal disorders

Genes with this phenotype in their diseases (4):
- STAR (steroidogenic acute regulatory protein): congenital lipoid adrenal hyperplasia due to STAR deficency (OMIM:201710)
- CYP17A1 (cytochrome P450 family 17 subfamily A member 1): congenital adrenal hyperplasia due to 17-alpha-hydroxylase deficiency (OMIM:202110)
- CYP21A2 (cytochrome P450 family 21 subfamily A member 2): classic congenital adrenal hyperplasia due to 21-hydroxylase deficiency (OMIM:201910)
- CYP11B1 (cytochrome P450 family 11 subfamily B member 1): glucocorticoid-remediable aldosteronism (OMIM:103900); congenital adrenal hyperplasia due to 11-beta-hydroxylase deficiency (OMIM:202010)
